Organism: Candida albicans SC5314
Source: Gene Ontology annotations
Aspect: molecular function
Evidence codes: IBA biological aspect of ancestor

Genes annotated directly (1):
- ERG13: enables, IBA

GO term: hydroxymethylglutaryl-CoA synthase activity
Catalysis of the reaction: acetoacetyl-CoA + acetyl-CoA + H2O = (S)-3-hydroxy-3-methylglutaryl-CoA + CoA + H+.
Identifier: GO:0004421
Parent terms: is a acyltransferase activity, acyl groups converted into alkyl on transfer
